# 2-oxopent-4-enoate hydratase activity

Organism: Aspergillus nidulans FGSC A4
Source: Gene Ontology annotations
Aspect: molecular function
Evidence codes: IBA biological aspect of ancestor

Catalysis of the reaction: 4-hydroxy-2-oxopentanoate = 2-oxopent-4-enoate + H2O.

Genes annotated directly (1):
- ANIA_00080 (2-keto-4-pentenoate hydratase): enables, IBA

Identifier: GO:0008684
Parent terms: is a hydro-lyase activity
